Organism: Homo sapiens
Source: ChEA3 tissue library, osteoblast
Content: genes co-expressed with the factor in samples of this tissue

Co-expressed genes (300):
PALLD, TRAF5, ROR1, SUPT20H, TES, PHLDB2, ITGAV, ZNF154, DAAM1, ZFP69B, MCU, KMT5B, EDIL3, RNF41, SMARCA1, STK38L, EOGT, C5orf24, ZNF354A, PDLIM5, PGM3, CCDC186, NREP, SLC37A3, RP11-589M4.4,
CPEB2, STK38, PPP1R15B, BGN, SCYL2, FYTTD1, MSRB3, ZNF419, BMP1, LYSMD3, COG3, FEM1B, POSTN, CDC16, PLEKHG2, COG5, SSH1, RP11-456N14.6, SLC30A5, ZNF260, PRKAB2, VCAN, FILIP1L, FERMT2, TMEM263,
ASNS, RABGGTB, RABGAP1, SLMAP, SH3BGRL, LAMB1, PRKACB, ZNF146, SMC5, HERPUD1, GPX8, TIAL1, CCNT2, ZNF547, ADCY10P1, AMMECR1L, PXDN, ZNF449, TMEM267, COL5A2, FAN1, VCPKMT, POGLUT1, LIG4, EXD2,
THBS3, RP11-561B11.2, L3HYPDH, TGFB2, PAWR, RBM48, ZNF671, C17orf107, CDKN2B, ZFHX2, USP48, PARVA, TRMT13, PPP1R12A, RNF19A, GALNT10, PCSK7, DCAF10, OVCH2, SRSF8, HECTD2, TNFAIP1, RC3H2, CALD1, RAP1GDS1,
SGPL1, LIMS2, USO1, VCL, SEC24D, SH3GLB1, UTP14C, TFG, MAP4K5, ZNF24, FHIP2A, ZC3H7A, SLC1A4, CAPRIN2, SS18, NMD3, ATP7B, XBP1, ENDOD1, PRICKLE1, ADAM9, SENP6, SCFD1, ZNF569, SPARC,
ADM2, NPTN, NEXN, ZNF189, CNEP1R1, ITCH, LPP, CYP2R1, ZSCAN9, NFXL1, SLC35B3, AC109829.1, RSPRY1, ACTA2, AC068279.3, PEAR1, INPP5F, GDF6, ZNF605, ZNF287, CD58, AFF3, ENTPD5, RAB3GAP1, DPYSL3,
ZNF134, DNAJB14, CLIC4, TRIM62, TUSC3, TTC13, HIF1A, ZKSCAN7, SORT1, MFAP3, EXTL2, ITGA11, ZNF18, EBLN2, MFN1, WDR41, TUBE1, SLC7A6, FNBP1L, IREB2, RANBP17, DUSP8, TMEM167A, ATL1, TDG,
UBP1, CCN2, LTBP1, ZNF112, NCOA7, FBXO11, ENTPD4, NARS1, ZNF418, SS18L1, SNAP23, SEPTIN5, RNF217, PLEKHA8, AFAP1, LMO7, IGFBP7, ZBED5, ATAD1, MTMR2, DPY19L3, TPM1, MEF2A, ZBTB11, CHST15,
TAX1BP1, COL5A1, NEMF, VEZT, RHOJ, RNF146, DNAJC10, PLS3, SEC24A, SACS, GPBP1L1, TIA1, ERLEC1, SEC24B, PPP3CB, GLT8D1, AVEN, ZFC3H1, BBS7, KIF5B, CLINT1, FSTL1, ACTN1, SERTAD4, ZNF140,
RWDD3, CDV3, POGLUT2, DLG1, UBFD1, RIC1, ZNF597, CLTCL1, REEP3, ZDHHC17, NACC2, MINDY2, ZNF322, ZDHHC21, FAM220A, ZNF613, OLFML2B, TMEM181, CAMTA2, TMEM117, FOXS1, ZNF45, STAT4, TAGLN, TRAPPC6B,
TAS2R10, CCDC126, TOR1B, RP11-495P10.10, VPS36, SHOC2, DMTF1, UBA5, PDXDC1, ZNF630, ZMYM5, STX12, DMD, AADAT, ZSCAN21, PON2, RAB18, PTP4A1, KDM5B, PRKAA1, ENAH, DPY19L4, GPR135, PTGFRN, PDLIM7,
OAT, FZD6, MIA2, RNF121, KLHL28, RAB23, LATS1, ARMC8, RP11-295P9.13, GNAQ, CD101, ZNF860, ZNF614, CDC73, MICAL2, ZNF248, DACT1, MEX3C, CEBPG, ROCK1, ZNF84, DESI2, FAM91A1, GORAB, PAPSS1

Transcription factor: ZNF561 (zinc finger protein 561)
